negative regulation of hair follicle development
Mus musculus, Gene Ontology annotations

Any process that stops, prevents, or reduces the frequency, rate or extent of hair follicle development.

Identifier: GO:0051799
Synonyms: down regulation of hair follicle development; down-regulation of hair follicle development; downregulation of hair follicle development
Parent terms: is a negative regulation of developmental process; is a negative regulation of multicellular organismal process; is a regulation of hair follicle development
Regulates: negatively regulates hair follicle development
Child terms with annotated genes: negative regulation of hair follicle maturation (3); negative regulation of hair follicle placode formation (1)
Aspect: biological process
Evidence codes: IMP mutant phenotype; ISO sequence orthology

Genes annotated directly (3):
- Inhba (inhibin beta-A): acts upstream of or within, ISO (negatively regulates hair follicle development) PMID:12514121
- Smo (smoothened, frizzled class receptor): acts upstream of or within, IMP (negatively regulates hair follicle development) PMID:17199044
- Ngfr (nerve growth factor receptor (TNFR superfamily, member 16)): acts upstream of or within, IMP (negatively regulates hair follicle development) PMID:10588868

Further genes annotated to more specific terms (4):
Cdh3, Dkk4, Fermt1, Gsdma3
